Relations of Homo sapiens RN7SL2 in curated interaction databases, through Pathway Commons

RN7SL2 interacts with TRIM25 (BioGRID) [PMID 29117863].